microRNA set: isoleucine biosynthetic process (GO:0009097)
Species: Mus musculus
Database: miEAA, GO Annotations indirect mature

microRNAs (3):
- mmu-miR-3971
- mmu-miR-877-5p
- mmu-miR-9-5p
